Organism: Rattus norvegicus
Source: Rat Genome Database disease ontology annotations
Evidence codes: IMP mutant phenotype; ISO sequence orthology

Genes annotated directly (7):
- Trpc4 (transient receptor potential cation channel, subfamily C, member 4): IMP PMID:24388923
- Ephb2 (Eph receptor B2): ameliorates, ISO PMID:33880135
- Adra2a (adrenoceptor alpha 2A): IMP PMID:20047711
- Trpc4<Tn(sb-T2/Bart3)2.192Mcwi>: IMP PMID:24388923
- Bdnf (brain-derived neurotrophic factor): ISO PMID:19932037; ISO PMID:21997550
- Gch1 (GTP cyclohydrolase 1): treatment, IMP PMID:25783971; ISO PMID:25783971
- Penk (proenkephalin): treatment, ISO PMID:23316929

Disease: Visceral Pain
Pain originating from internal organs (VISCERA) associated with autonomic phenomena (PALLOR; SWEATING; NAUSEA; and VOMITING). It often becomes a REFERRED PAIN.
Identifier: DOID:9008820
Synonyms: Visceral Pains
Parent terms: is a Nociceptive Pain
